microRNA set: CTA-714B7.5
Species: Homo sapiens
Database: miEAA, NPInter mature

microRNAs (1):
hsa-miR-106a-3p
